Compound: L-threonine
Species: Homo sapiens
Database: DSigDB
Evidence: text mining of abstracts

Genes named with it (181):
- CDK2: PMID 24759790, 24759790, 22558186, 22399317, 23707764, 22331465
- KCNJ11 (potassium inwardly rectifying channel subfamily J member 11): PMID 20705815, 23223335, 21252625, 21401527, 23359667
- MMVP1: PMID 20538976, 21826165, 22893788, 24064353, 23020770, 22489099
- STAT3: PMID 20633028, 20633028, 22171059, 21812053, 21812053, 21151603
- OSR1 (odd-skipped related transcription factor 1): PMID 22342722, 23393317, 22826718, 24393035, 22415098, 21486947
- SOX2: PMID 22608532, 23041284, 24307629, 21761559, 23762260
- MAPK8: PMID 20736302, 21660049, 21095239, 21095239, 20709173, 20615195
- BCL2: PMID 22128184, 20512582, 20921992, 22827267, 23391179, 20633548
- PRDX2: PMID 20213012, 21622570, 21586567, 20920157, 20404222, 20088606
- GSTK1: PMID 21619587, 23407864, 21325834, 20564198, 22301813, 22034099
- TJP1: PMID 20434232, 22825868, 21545357, 24338688, 22584669, 23064762
- PTPN1: PMID 21665482, 24127303, 22034099, 20153289, 22453054, 22453054
- POLD3: PMID 20685367, 22402762, 24452008, 24452008, 24501400, 21680523
- H2AX: PMID 22270370, 20407219, 22071147, 22112863, 20637859
- CDK5: PMID 22466129, 22466129, 20937706, 20937706, 20357208, 20357208
- CDK1: PMID 22751930, 21238919, 21123648, 21712819, 21819346, 23602554
- DYRK1A: PMID 20197545, 21573099, 23809146, 23809146, 24820035, 24508166
- TNF: PMID 22566686, 22052738, 24753567, 24844454, 21050874, 21411748
- CRYBB1: PMID 22669729, 22669729, 22669729, 22669729, 22669729, 22669729
- EEF1A1: PMID 24141193, 22967301, 24448800, 21719699, 20360563
- TUBE1: PMID 20603326, 24869773, 24089523, 21064217, 23595990, 21961321
- EZH2 (enhancer of zeste 2 polycomb repressive complex 2 subunit): PMID 20887952, 21238919, 21123648, 21278485, 21278485
- MSN: PMID 20519583, 23065679, 21864676, 22219290, 21167822, 22301813
- PAK3: PMID 20444901, 22153498, 22153498, 23063725, 23742826
- CDH2: PMID 21468542, 21030692, 20419129, 20419129, 22006308, 21584489
- CCNB1: PMID 20818157, 21778139, 23063527, 20368335, 24623419
- ATP4A: PMID 21617383, 24576681, 21135094, 22033510, 23185520
- PPP1R2 (protein phosphatase 1 regulatory inhibitor subunit 2): PMID 24675170, 22916150, 20594956, 24531476, 22586611, 22489099
- HDAC2: PMID 24058639, 23432648, 22965876, 22965876, 23834173
- TARS3 (threonyl-tRNA synthetase 3): PMID 22967236, 20504770, 21222438, 21321019, 22343532, 24744241
- RHO: PMID 21135094, 21135094, 23637972, 21285355, 23022137, 22171059
- HPD (4-hydroxyphenylpyruvate dioxygenase): PMID 20444088, 23815857, 23494614, 23184956, 23637972, 20564198
- OPTN: PMID 20363638, 22201829, 21625220, 19948736, 24967814, 22366169
- KRIT1: PMID 22279535, 22369938, 21343908, 23543616, 24495081, 22334691
- MCL1: PMID 20921992, 22683691, 22323095, 20633548, 24705954
- YWHAG: PMID 23166294, 23352454, 22639620, 23387271, 21189416, 23386617
- PCNA: PMID 20818157, 23184662, 20538976, 21423803, 21712819, 24423875
- AKR1B1: PMID 21185307, 21383160, 22532837, 21073854, 21604744, 22584579
- CASP3: PMID 22159225, 22884465, 24103518, 21086474, 22173970, 21114484
- PPP1R1B: PMID 22179181, 21843598, 21453742, 21815786, 22192465, 20169176
- PPP1R1C: PMID 21149637, 21149637, 22777184, 22777184, 20512582
- NPHS1: PMID 20050948, 20496857, 24477250, 21321125, 23912828, 20570723
- PRRT2: PMID 21104131, 23653351, 23308265, 21449911, 21809900, 21189416
- EEF2: PMID 20708687, 23184662, 24359813, 22669845, 24825133
- NDUFA5: PMID 22814966, 24322776, 23558683, 22019086, 21625124, 22366169
- HERC2: PMID 20032303, 21710280, 21526146, 24708213, 24472754
- IRF6: PMID 24133977, 20868490, 20045294, 21859896, 24813219, 22683570
- CSN2: PMID 20579183, 24477250, 22753892, 24372684, 24621780, 22457392
- COG3: PMID 23473668, 22583422, 22507644, 21190184, 21190184, 22925390
- DDR2: PMID 20508139, 22390814, 23772041, 23602083, 22615764, 20586710
- CASP9: PMID 21114484, 23391179, 21371431, 21371431, 23333752, 23333752
- CAV3: PMID 20404222, 22850448, 21705678, 22796581, 21550972
- HSD17B6: PMID 20340135, 21375592, 21310949, 21614585, 24412568, 23586401
- TRAPPC9: PMID 22472607, 24907649, 25057196, 21095239, 23229652
- ATP1B1: PMID 22017253, 23521916, 20348108, 25050622, 22085770, 21222438
- PKN1: PMID 22532837, 22153498, 21864676, 24793694, 20188095, 23063725
- LRRK2 (leucine rich repeat kinase 2): PMID 23949442, 23949442, 20108944, 20108944, 22301813, 21961647
- INS: PMID 23298719, 20233939, 23280887, 20016062, 20682768, 20188769
- KIF22: PMID 24624091, 24624091, 24624091, 24503448, 20858605, 20858605
- PDK1: PMID 23448267, 23448267, 20980511, 24662050, 24516402, 20361045
- AGT: PMID 23137822, 23137822, 21163864, 21057110, 20562106, 22531885
- LDHA: PMID 21338280, 23345548, 21560330, 23533717, 23533717, 23922879
- PTEN: PMID 19761823, 22413754, 25097590, 20177066, 22847424, 22645651
- PASK: PMID 23235358, 23376100, 23376100, 24393035, 22415098, 21486947
- IL6: PMID 22615316, 24386110, 23505185, 22004922, 22004922, 21852578
- HK1 (hexokinase 1): PMID 21624030, 20520732, 21908602, 20646426, 24967814, 23229553
- FOXO3: PMID 22726690, 19940129, 21873430, 23494264, 22489133, 23742826
- COTL1: PMID 21934007, 20335627, 21058070, 21593357, 23546879, 20338413
- FGF13: PMID 20416367, 24509851, 24509851, 21761559, 21761559, 21948550
- ATP8A2: PMID 24673358, 21688029, 24606937, 20504770, 21775474, 20563625
- IL10: PMID 22606249, 20638483, 23381610, 21888035, 23804808, 24422657
- ERBB2: PMID 22586611, 20079467, 22552284, 24080660, 22230788
- EPHB2: PMID 21110119, 23528948, 22410782, 19914201, 20512582, 20969960
- NLK: PMID 19690946, 22343036, 20833252, 20182557, 21791233
- OGT: PMID 23058883, 23639873, 23906602, 21223562, 25039763, 20706749
- EIF4EBP1: PMID 24327850, 24358826, 24621780, 22457392, 21281788, 21550972
- RNASEH2A: PMID 24133977, 22114267, 21647439, 21647439, 21856198, 21856198
- IL2: PMID 24901011, 21083636, 23616576, 23804808, 24966589
- GJA1: PMID 24449884, 23104914, 22826718, 21693589, 20395299
- CDKN2A: PMID 23308265, 23308265, 22558186, 22230807, 22343532, 22507644
- AURKC: PMID 20350550, 24531719, 24338364, 22535524, 22535524, 21253604
- MTG1: PMID 21854064, 20922551, 24787956, 20108944, 21961647, 24163341
- F7: PMID 23860659, 24276218, 20953200, 21149637, 22777184, 23463033
- SMAD2: PMID 20881059, 21229365, 20833252, 19920136, 21281788, 24601881
- AURKB: PMID 21508323, 20012461, 20337713, 21915352, 20439775, 20118232
- KRT8: PMID 21229365, 23093938, 23093938, 21344389, 22588126, 20736484
- IL27: PMID 23184956, 23263331, 21859896, 21859896, 21859896
- PXDN: PMID 21195757, 23763993, 20388733, 22274710, 22588127
- ACP2: PMID 21868354, 22361808, 22222696, 21868357, 21347408, 24276218
- RAC1: PMID 21083636, 21864676, 21189248, 22808202, 22274710, 23613900
- ROCK1: PMID 21878630, 19736306, 22251793, 22251793, 21167822, 22937917
- RPS6KB1 (ribosomal protein S6 kinase B1): PMID 20599721, 19747420, 22376175, 24851866, 24516402, 22298573
- APRT (adenine phosphoribosyltransferase): PMID 20973964, 24141193, 23471679, 25084372, 20410310, 24352254
- WNK4: PMID 20962898, 22342722, 23336180, 20463172, 21486947
- OGA: PMID 23058883, 25039763, 23146438, 22576084, 24744147, 23554695
- POMGNT2: PMID 23765657, 22408155, 23460642, 22183981, 22928765, 23723439
- ISYNA1: PMID 22306847, 19889864, 19889864, 21827639, 20338413, 20652958
- SLC25A20: PMID 21843598, 22363696, 22884465, 20406048, 20735819, 21824899
- SMG1: PMID 20536182, 22967301, 21719699, 20360563, 23288035, 21344389
- TLK2: PMID 21296958, 23809146, 23543616, 20534540, 25009461, 19996096
- CHEK2: PMID 22028712, 21561865, 21049466, 21049466, 22589537, 20637859
- ATM: PMID 23273981, 23836881, 23934411, 22071147, 22589537, 23176708
- GRK2: PMID 23239825, 21868357, 20051480, 22725608, 23086955
- CYGB (cytoglobin): PMID 24498428, 21517016, 21627790, 24743800, 22620991, 21040800
- MPO: PMID 22776434, 20919930, 24157972, 24193156, 20661720
- MAPK14 (mitogen-activated protein kinase 14): PMID 23110695, 23235332, 23637972, 19996096, 23059785, 19874928
- APP: PMID 22672777, 20426627, 20164582, 20164582, 20164582, 22114267
- MTOR: PMID 22353876, 24359813, 21825107, 22376175, 24327850, 24327850
- ATP1A3: PMID 24739437, 22751930, 21084304, 22629280, 21606357, 21391816
- GCK: PMID 22307500, 22307500, 21908602, 21278273, 22037582, 22037582
- MAPK3: PMID 22366512, 21665374, 20032303, 21843598, 21541441, 22230807
- EFEMP2 (EGF-like fibulin extracellular matrix protein 2): PMID 22968126, 20520732, 22645651, 22376201, 22301813, 22420465
- UBE2K: PMID 23431445, 22584579, 21092141, 24751536, 22965876
- MSMB: PMID 22847424, 21321019, 22343532, 19940129, 24255178
- FBXW7: PMID 20823234, 19897738, 19897738, 21092141, 21092141
- MAP2K4: PMID 20709173, 24487067, 24487067, 20156194, 23940728
- DECR1: PMID 23523772, 21278273, 24671569, 24365146, 19948736, 23611692
- SOD1: PMID 22343036, 21574856, 23889606, 20451673, 22964482, 22153498
- UBL5: PMID 21682951, 23980573, 23030417, 21660049, 23154634, 20932746
- RDX: PMID 20519583, 23065679, 21864676, 22219290, 23629860, 22311981
- PLAU: PMID 21858082, 23827471, 23589174, 23589174, 23016683
- RBP3: PMID 20962268, 22112898, 24466208, 20605787, 23839046
- NONO: PMID 21679703, 21819346, 24206104, 23407864, 23290631, 21980535
- ALB: PMID 19408097, 20940667, 21325834, 24652148, 21167822, 23054309
- ATR: PMID 23273981, 23934411, 23176708, 23176708, 24555845, 22496671
- RHOD: PMID 21679703, 24678795, 21135094, 23185520, 21285355
- KRT10: PMID 23223335, 23636456, 20562103, 22250628, 23861943, 20515662
- MAP3K1: PMID 20709173, 23771439, 23771439, 21297032, 21948550, 24008236
- INSR: PMID 24621780, 22952117, 20153289, 24472754, 22453054
- CILK1: PMID 22037766, 21660042, 20589935, 20589935, 22588126
- MAPT: PMID 20706749, 21172610, 24559475, 24869773, 24444746, 22710914
- TSC1: PMID 24140421, 22375056, 19690946, 21808024, 21423803, 20146253
- CYP2B6: PMID 24498428, 24743800, 20836985, 20836985, 22620991, 23305928
- CBLL2: PMID 24423875, 19897738, 20633028, 23897813, 24751536, 22391300
- PTK2B: PMID 21195757, 22844408, 22726690, 23707483, 22412835, 22031698
- HRAS: PMID 23733133, 21190184, 22025163, 22417847, 22417847, 22006429
- CYP2C8: PMID 21545219, 23819932, 23283969, 23283969, 20233948, 19608585
- CYCS: PMID 22814966, 24709986, 23391179, 21371431, 21702968, 23315912
- ABCA1: PMID 23230446, 20178803, 22390814, 23235332, 20953200, 21856198
- ELF3: PMID 20705815, 21252625, 21401527, 20462440, 19956869, 21447816
- EGFR: PMID 21080693, 22797061, 23721103, 20562913, 22552284, 22552284
- RNY4: PMID 20170726, 22002657, 23860659, 24276218, 20962898, 20962268
- MMP14: PMID 21526164, 21961321, 23613900, 20448219, 20652958, 24534906
- OCLN: PMID 21545357, 24338688, 22584669, 23064762, 22116513
- EGF: PMID 20154088, 23274761, 22403705, 22234305, 21177766, 22797061
- DUSP8: PMID 20139719, 20139719, 22197448, 24531476, 20953200, 20953200
- SGSM3: PMID 21665374, 21738332, 20178803, 20508139, 22936607, 20347885
- ETS1: PMID 22128184, 22936607, 20435626, 24058639, 22591006, 19887646
- CDC42 (cell division cycle 42): PMID 21098037, 22029258, 20410310, 21083636, 21667996, 21702511
- TAS2R62P: PMID 21640068, 22085770, 21631606, 20683187, 23523772, 24627786
- PRSS3: PMID 20823119, 22872415, 22616675, 24076031, 23922879, 22417420
- RASGRF1: PMID 20974860, 21189248, 22673745, 21702511, 24043306
- F9: PMID 22076323, 22457833, 22574111, 24130791, 20558612, 22204430
- NSG1: PMID 22988851, 24922574, 22399317, 22808202, 22112863, 23839046
- SLC12A1: PMID 21307126, 21307126, 23393317, 20463172, 22415098, 23123217
- PDXP: PMID 21084312, 23239223, 24568243, 20919930, 23589856, 19917609
- ASRGL1: PMID 22886629, 22860000, 24768817, 21644927, 21644927, 21644927
- WDTC1 (WD and tetratricopeptide repeats 1): PMID 22065577, 23471679, 24352254, 22729862, 22304631, 22019086
- IRS4: PMID 21189416, 20594869, 20594869, 24621780, 21040800, 21281788
- ACP1: PMID 23900790, 21665482, 23804808, 20798394, 24101387
- ERVW-1 (endogenous retrovirus group W member 1, envelope): PMID 21389132, 19846518, 20686018, 24616600, 23114698
- STK24: PMID 22037766, 22847424, 23889253, 23889253, 24255178
- POTEF: PMID 24500715, 24151071, 21468542, 21923909, 20536447, 22219290
- IKBKG: PMID 22176976, 24558034, 22374996, 23355387, 21078123, 23439386
- POLD4: PMID 20887952, 22984552, 22068056, 20188737, 21151996, 22583422
- PAX3: PMID 22988851, 21423803, 20146253, 22586611, 24351862, 25000203
- SLC7A1 (solute carrier family 7 member 1): PMID 24222247, 22996221, 22924173, 21596133, 22970236, 21702511
- PPP2CB: PMID 21826165, 22031698, 23020770, 20498628, 21660042, 21544553
- MYC: PMID 23166294, 22525269, 21808024, 21266350, 22844532, 21135131
- PHETA1: PMID 20127521, 21071445, 24058760, 24307629, 22496671, 21830322
- JUP: PMID 22994681, 23575352, 23575352, 21145802, 19866455
- RYR1: PMID 20479242, 20479242, 20406048, 24444142, 24444142, 20434232
- APOE: PMID 20413898, 21084733, 20308031, 23019259, 21459483
- IDE: PMID 20708687, 22893788, 21647439, 20300119, 21732756, 21732756
- STK11: PMID 20558612, 22020259, 19942859, 23267054, 21281788, 22588126
- SLC22A3: PMID 21273125, 21273125, 22608532, 23041284, 23041284, 24307629
- TP53: PMID 22505655, 22505655, 23308265, 21737676, 23934411, 21086474
- AFP: PMID 24821472, 24681101, 23486477, 21470833, 23835251, 23860838
- CSF2: PMID 20523047, 21621878, 24587475, 24212387, 21289166, 23019259
- STK38: PMID 23376100, 24816602, 22342722, 21622570, 23994692, 23041284
- NPM1: PMID 21418451, 20333249, 20962268, 22451695, 22451695, 22489099
